Organism: Homo sapiens
Source: Harmonizome
Disease- or phenotype-causing gene mutations for heritable human diseases or phenotypes curated from biomedical publications

FLNB (spondylocarpotarsal synostosis syndrome)
SOX2 (microphthalmia, syndromic 3)
CFC1 (transposition of the great arteries, dextro-looped 2)
NBN (nijmegen breakage syndrome; OMIM mapping confirmed by DO. [SN]. (Human Disease Ontology, DOID_7400))
DUOX2 (thryoid dyshormonogenesis 6)
COL2A1 (legg-calve-perthes disease; An osteochondrosis that results_in death and fracture located_in hip joint. (Human Disease Ontology, DOID_14415))
IDH3B (retinitis pigmentosa 46)
KIF1B, RET, SDHB, SDHD, VHL (pheochromocytoma; Pheochromocytomas (also known as chromaffin tumors) produce, store, and secrete catecholamines. Pheochromocytomas usually originate from the adrenal medulla but may also develop from chromaffin cells in or about sympathetic ganglia. A common symptom of pheochromocytoma is hypertension owing to release of catecholamines. (Human Phenotype Ontology, HP_0002666))
STQTL3 ({stature qtl 3})
SDHA (paragangliomas 5)
BRAF (noonan syndrome 7)
CC2D2A (joubert syndrome 9)
ARL13B (joubert syndrome 8)
GINGF3 (fibromatosis, gingival, 3)
ATP8B1 (cholestasis, intrahepatic, of pregnancy, 1)
RLS4 ({restless legs syndrome 4})
ACTN4 (glomerulosclerosis, focal segmental, 1)
MCOPCB1 (microphthalmia with coloboma 1)
TLR5 ({melioidosis, susceptibilty to})
COLQ (endplate acetylcholinesterase deficiency)
SMC3 (cornelia de lange syndrome 3)
ABCA1 (tangier disease; OMIM mapping confirmed by DO. [LS]. (Human Disease Ontology, DOID_1388))
MERTK (retinitis pigmentosa 38)
ETFDH (glutaric acidemia iic)
NPHP3 (meckel syndrome 7)
SCN5A (brugada syndrome 1)
WWC1 ([memory, enhanced, qtl])
ESCO2 (sc phocomelia syndrome; OMIM mapping confirmed by DO. [SN]. (Human Disease Ontology, DOID_0050536))
HOXD13 (?vacterl association; A syndrome that is characterized by the presence of at least three of the following: vertebral defects, anal atresia, cardiac defects, tracheo-esophageal fistula, renal anomalies, and limb abnormalities. (Human Disease Ontology, DOID_14679))
LORICRIN (vohwinkel syndrome with ichthyosis)

Collection: OMIM Gene-Disease Associations
